# Intermediate, Embryos

Organism: Mus musculus
Source: singleCellBase
Tissue: Embryos

Markers, PMID 31626770 (4):
Gapth Pou5f1 Ppia T

Papers: Generation of Blastocyst-like Structures from Mouse Embryonic and Adult Cell Cultures
